Organism: Homo sapiens
Source: Probes & Drugs

Targets (8):
- FGFR1 (fibroblast growth factor receptor 1): biochemical pActivity 6.79
- FLT1 (fms related receptor tyrosine kinase 1): biochemical pActivity 7.8
- FLT3 (fms related receptor tyrosine kinase 3): biochemical pActivity 8.8
- FLT4 (fms related receptor tyrosine kinase 4): biochemical pActivity 8.4
- KDR (kinase insert domain receptor): biochemical pActivity 8.1
- KIT (KIT proto-oncogene, receptor tyrosine kinase): biochemical pActivity 7.24
- MAPK8 (mitogen-activated protein kinase 8): biochemical pActivity 6.35
- PDGFRB (platelet derived growth factor receptor beta): biochemical pActivity 6.39

Compound: CEP-5214
